# retromer complex

Organism: Gallus gallus
Source: Gene Ontology annotations
Aspect: cellular component
Evidence codes: IBA biological aspect of ancestor; IEA electronic annotation; ISS sequence or structural similarity

A conserved hetero-pentameric membrane-associated complex involved in retrograde transport from endosomes to the Golgi apparatus. The budding yeast retromer comprises Vps35p, Vps29p, Vps26p, Vps5p, and Vps17p. The mammalian complex shows slight variation in composition compared to yeast, and comprises SNX1 or SNX2, SNX5 or SNX6, VPS26A or VPS26B, VPS29, and VPS35.

Genes annotated directly (5):
- ANKFY1 (ankyrin repeat and FYVE domain containing 1): colocalizes with, IBA; IEA
- TBC1D5 (TBC1 domain family member 5): part of, IBA; IEA
- VPS29 (VPS29 retromer complex component): part of, IEA; IBA; ISS
- VPS29L (VPS29 retromer complex component like): part of, IEA; IBA
- VPS35 (VPS35 retromer complex component): part of, IBA; IEA

Genes annotated directly: colocalizes with, IEA (4):
SNX27, DENND5A, SNX8, RAB7A

Genes annotated directly: part of, IEA (4):
- VPS26A (VPS26, retromer complex component A)
- SNX2 (sorting nexin 2)
- SNX1 (sorting nexin 1)
- SNX5 (sorting nexin 5)

Identifier: GO:0030904
Parent terms: is a membrane protein complex; part of endomembrane system
Child terms with annotated genes: retromer, tubulation complex (2); retromer, cargo-selective complex (3)
